Organism: Homo sapiens
Source: Harmonizome dataset DGIdb Drug Targets 2026
Set type: drug
Association: protein-drug associations by data aggregation and curation
Measurement: association by data aggregation

Genes (4):
TSPO, IL6, ALDH1A1, CYP3A4

Set: METRONIDAZOLE
A member of the class of imidazoles substituted at C-1, -2 and -5 with 2-hydroxyethyl, nitro and methyl groups respectively. It has activity against anaerobic bacteria and protozoa, and has a radiosensitising effect on hypoxic tumour cells. It may be given by mouth in tablets, or as the benzoate in an oral suspension. The hydrochloride salt can be used in intravenous infusions. Metronidazole is a prodrug and is selective for anaerobic bacteria due to their ability to intracellularly reduce the nitro group of metronidazole to give nitroso-containing intermediates. These can covalently bind to DNA, disrupting its helical structure, inducing DNA strand breaks and inhibiting bacterial nucleic acid synthesis, ultimately resulting in bacterial cell death. (Chemical Entities of Biological Interest Ontology, CHEBI_6909)
Link: https://dgidb.org/results?searchType=drug&searchTerms=METRONIDAZOLE
